# AUCCCUU

Organism: Homo sapiens
Source: miEAA, miRBase Seed family mature

microRNAs (2):
hsa-miR-188-5p hsa-miR-6866-3p
